Organism: Homo sapiens
Source: Enrichr library Rummagene transcription factors
Set type: gene sets mined from supplementary tables of open-access papers
Resource: https://rummagene.com/

Genes (2013):
AACS, AADAT, AAGAB, ABCB5, ABCC1, ABCG1, ABHD2, ABI3BP, ABLIM2, ABRA, ACACA, ACBD3, ACO1, ACSL6, ACSS1, ACTBL2, ACTL7B, ACTR3B, ACVR2A, ADAM15, ADAM18, ADAM23, ADAM29, ADAM33, ADAM9,
ADAMTS17, ADAMTS5, ADAMTSL1, ADAMTSL2, ADARB2, ADCK1, ADCY1, ADCY2, ADCY8, ADCYAP1R1, ADD1, ADGRA2, ADGRA3, ADGRB3, ADGRD1, ADGRL2, ADGRL3, ADGRL4, ADH7, ADHFE1, ADRA1B, ADRA2A, AFAP1L2, AFF2, AGAP1,
AGAP3, AGBL4, AGMO, AGO2, AGPAT3, AGTPBP1, AGTR1, AIG1, AIMP1, AJAP1, AKAIN1, AKAP12, AKIP1, ALDH8A1, ALG10, ALG10B, ALG14, ALOX5AP, ALPG, ALPI, ALPP, AMER1, AMOT, ANGPT2, ANK3,
ANKMY2, ANKRD33B, ANKRD44, ANKRD50, ANKRD7, ANO1, ANO4, ANO5, AP1S2, AP3B1, APAF1, APC, APOB, APP, ARAP2, ARB2A, ARG1, ARHGAP10, ARHGAP15, ARHGAP18, ARHGAP22, ARHGAP23, ARHGAP26, ARHGAP35, ARHGAP42,
ARHGAP6, ARHGEF10L, ARHGEF28, ARHGEF3, ARHGEF37, ARID1B, ARID3B, ARL5A, ARL5B, ARL6, ARL6IP6, ARMCX6, ARRDC3, ARTN, ASB16, ASB7, ASCL1, ASIC1, ASPRV1, ASXL3, ASZ1, ATF7IP, ATG7, ATIC, ATP10B,
ATP23, ATP2B4, ATP5MC3, ATP5PD, ATP6V0A1, ATP6V1E2, ATP6V1G3, ATP9B, ATRNL1, ATXN1, AUTS2, AXIN2, AZIN1, B3GALT1, B3GALT2, BARHL1, BARHL2, BATF3, BBOX1, BBS9, BBX, BCAT1, BCHE, BCL11B, BCL2L11,
BCOR, BDH1, BDNF, BEND3, BEND5, BET1, BFSP2, BHLHA9, BICD1, BICD2, BIRC8, BMP2, BMP2K, BMP3, BMPER, BNC2, BOD1, BOD1L2, BPNT2, BRDT, BRINP1, BRINP2, BRINP3, BRIP1, BTBD16,
BTBD3, BTBD9, BTG2, BUB3, BUD13, BZW2, C1D, C1QB, C1QTNF7, CA10, CABLES1, CABS1, CABYR, CACNA1A, CACNA1C, CACNA1D, CACNA2D3, CACNB4, CACNG5, CADM1, CADM2, CADPS2, CALD1, CALN1, CAMK2A,
CAMK2D, CAMK4, CAMTA1, CAP2, CAPN13, CAPN6, CAPN8, CAPZA2, CARD11, CAST, CASZ1, CBFA2T2, CBLB, CBLN2, CBLN4, CBR1, CBR4, CBX6, CBY2, CCDC125, CCDC148, CCDC175, CCDC190, CCDC196, CCDC33,
CCDC59, CCDC68, CCDC71L, CCDC80, CCDC85A, CCDC88B, CCDC88C, CCDC90B, CCNG1, CCNH, CCNJL, CCNY, CCR2, CCR4, CCSER1, CCSER2, CCT6B, CD101, CD180, CD200, CD200R1, CD200R1L, CD22, CD226, CD247,
CD276, CD36, CD83, CD96, CDC14A, CDC16, CDC40, CDC7, CDCA2, CDCA7L, CDCP1, CDH10, CDH11, CDH13, CDH18, CDH2, CDH20, CDH23, CDH7, CDH8, CDIP1, CDK14, CDK15, CDK18, CDK6,
CDKAL1, CDKN3, CEL, CEMIP2, CENPC, CENPW, CEP128, CEP135, CEP152, CEP164, CEP44, CERS6, CES1, CES1P1, CFAP20DC, CFAP221, CFAP46, CFAP61, CFAP69, CFAP95, CFHR1, CFHR2, CGGBP1, CH25H, CHD9,
CHIT1, CHL1, CHODL, CHRM3, CHRNA4, CHST14, CHSY3, CIBAR1, CIT, CKM, CKS2, CLDN18, CLDN19, CLDN2, CLDN23, CLEC16A, CLEC3A, CLEC4D, CLINT1, CLMN, CLNK, CLSTN2, CLVS1, CLVS2, CLXN,
CMKLR1, CNBD1, CNGA4, CNKSR2, CNNM1, CNOT6L, CNTN4, CNTN5, CNTNAP2, CNTNAP4, CNTNAP5, COBLL1, COL11A1, COL13A1, COL22A1, COL23A1, COL24A1, COL6A5, CORIN, COX7A1, COXFA4, CPA5, CPED1, CPLANE1, CPN1,
CPN2, CPNE4, CPNE5, CPT1A, CRABP1, CRB1, CRB2, CRBN, CRCT1, CREB5, CRISP3, CRNN, CRTAC1, CRYAA, CRYBG1, CSF3R, CSMD1, CSMD2, CSMD3, CSNK1G3, CST8, CT47A1, CT47A10, CT47A11, CT47A12,
CT47A2, CT47A3, CT47A4, CT47A5, CT47A6, CT47A7, CT47A8, CT47A9, CT47B1, CT47C1, CTAG1A, CTAG1B, CTDSPL, CTH, CTIF, CTLA4, CTNNA2, CTSC, CTSH, CTSO, CTTN, CTTNBP2, CUBN, CUL3, CUL9,
CUX1, CWC22, CWC27, CXCL12, CXCR4, CXCR5, CXXC4, CYCS, CYGB, CYLC2, CYP26A1, CYP26B1, CYP2C18, CYP2E1, CYP4V2, CYRIA, CYTH1, DAAM1, DACH1, DACH2, DACT2, DAGLA, DAP, DAZ1, DAZ2,
DAZ3, DAZ4, DAZL, DCC, DCHS2, DCLK3, DCN, DCTD, DCX, DDHD1, DDX10, DDX47, DEK, DENND1A, DENND1B, DENND4C, DEPTOR, DET1, DGKB, DHFR, DHFR2, DHODH, DIAPH3, DIDO1, DIS3L,
DISP3, DKK2, DLG1, DLG2, DLG3, DLGAP1, DMAC1, DMBT1, DMD, DMRTB1, DNAH1, DNAH11, DNAH14, DNAH5, DNAH9, DNAJB6, DNAJC1, DNAJC10, DNAJC15, DNAJC5B, DNER, DNM3, DNMT3L, DOCK2, DOCK8,
DOK5, DPP10, DPP4, DPP6, DPY19L1, DPY19L2, DPY19L2P1, DPY19L2P2, DPYD, DPYSL3, DRD3, DSCAM, DTHD1, DTNBP1, DUSP1, DUSP10, DUSP29, DYNC1I1, DYNC2H1, DYNLRB2, DYNLT2B, DYNLT5, DYRK1A, DYSF, EBF1,
EBF2, ECE1, ECI2, EDEM3, EDIL3, EDN2, EDNRA, EEF1E1, EEF2KMT, EEPD1, EFCAB11, EFNA5, EFNB1, EGLN3, EIF3E, EIF3H, EIF3M, EIF4A2, EIF4G3, ELAC2, ELAPOR2, ELAVL4, ELOVL5, ELOVL6, EMC2,
EMID1, EML1, EML4, EML6, EMP2, EMSY, ENOX1, ENPP1, ENTPD4, EOMES, EP400, EPB41L1, EPB41L3, EPHA4, EPHA6, EPHA7, EPHB1, EPN2, EPOP, EPS15L1, EPS8, ERBB4, ERCC6, ERCC6L2, ESR1,
ESRRG, ETAA1, ETS1, ETV1, ETV3, EVC, EVC2, EVI5, EVL, EVX1, EXO1, EXOC1, EXT1, EXT2, EYA4, F3, FABP6, FAF1, FAM110B, FAM131C, FAM135B, FAM13C, FAM170A, FAM174B, FAM180A,
FAM181B, FAM20A, FAM20B, FAM20C, FAM241A, FAM3D, FAM47A, FAM47B, FAM47C, FAM47DP, FAM76B, FAM78B, FAM81A, FAM86B1, FAM86B2, FANCC, FANK1, FAT3, FBLN5, FBN1, FBN2, FBXO15, FBXO2, FBXO33, FBXO4,
FBXO40, FCRL6, FEZ1, FGD2, FGD4, FGD6, FGF12, FGF14, FGF20, FGFR2, FGGY, FIBCD1, FIGN, FLRT3, FLT1, FMN2, FMNL2, FMOD, FNDC3A, FNDC3B, FOXA1, FOXC1, FOXD2, FOXL1, FOXO1,
FOXP1, FRAS1, FSCB, FSHR, FSIP2, FSTL5, FTMT, FTO, FUT8, FUT9, FZD1, FZD8, GAB2, GAB4, GABRG1, GABRG2, GABRG3, GABRP, GADL1, GAK, GALC, GALNT10, GALNT12, GALNT13, GALNT14,
GALNT17, GALNTL6, GAP43, GARIN2, GARNL3, GASK1B, GATA3, GATA4, GATA5, GATAD2A, GATB, GBE1, GBP1, GBP2, GBP3, GBX2, GC, GCG, GCK, GCM1, GCNT1, GCNT2, GDF10, GDNF, GFRA1,
GFRA2, GGPS1, GHITM, GHR, GINS3, GJA10, GJC3, GJD4, GLI2, GLI3, GLIS3, GLP2R, GLRB, GLT1D1, GLUD1, GLUD2, GLUL, GMNC, GNB4, GNG2, GOPC, GORAB, GP2, GPAT3, GPC5,
GPER1, GPHN, GPR12, GPR137B, GPR139, GPR149, GPR158, GPR22, GPR37, GPR39, GPR45, GPRC6A, GPSM2, GRB10, GRB14, GRIA1, GRIA3, GRIK2, GRIK3, GRIK4, GRIN3A, GRM3, GRM4, GRM5, GRM7,
GRP, GRXCR1, GSC, GSDMC, GSE1, GSG1L, GUCY1A1, GYG1, GYPA, GYPB, GYPC, GYPE, HAAO, HABP2, HACE1, HAO1, HAS2, HAVCR1, HDAC2, HDAC9, HDC, HDGFL1, HECTD2, HECW2, HELZ,
HEMK2, HEPH, HES1, HHAT, HHIPL1, HINT1, HINT3, HIVEP2, HIVEP3, HMCN1, HMGA2, HNF1B, HNF4G, HOPX, HPN, HPS3, HRH2, HS3ST1, HS3ST2, HS3ST3A1, HS3ST5, HS6ST3, HSBP1, HSD17B4, HTATIP2,
HTR1A, HTR1B, HTR2A, HTRA1, HUNK, IAPP, IBSP, ID4, IDH2, IDNK, IER5, IFFO2, IGFBP3, IGFBP7, IGSF10, IGSF21, IHO1, IKBKB, IKZF3, IL12A, IL12RB2, IL17D, IL18R1, IL1RAP, IL1RAPL1,
IL34, IL5RA, IL7, IL7R, IMMP2L, IMPG1, IMPG2, INPP4B, INSC, INSIG2, INSL6, INTU, IPMK, IQSEC1, IRAK1BP1, IREB2, IRF2BPL, IRS4, IRX2, ISCA2, ISL1, ITGA1, ITGA5, ITGA9, ITGB8,
ITGBL1, ITM2A, IZUMO1, JADE2, JAG1, JAKMIP1, JARID2, JCAD, JPH4, JRK, KATNAL1, KAZALD1, KAZN, KCNA1, KCNA4, KCNAB1, KCNB2, KCND2, KCNG1, KCNH1, KCNH5, KCNH7, KCNH8, KCNIP4, KCNJ15,
KCNJ2, KCNJ3, KCNK5, KCNK9, KCNMA1, KCNMB3, KCNN2, KCNN3, KCNQ3, KCNS3, KCNT2, KCNV1, KCNV2, KCTD15, KCTD16, KCTD21, KCTD6, KDELR3, KDM4B, KDM4C, KDM5D, KDR, KHDRBS2, KHDRBS3, KIAA1217,
KIAA1671, KIF13A, KIF13B, KIF14, KIF18B, KIF1B, KIF21A, KIF26A, KIF26B, KIF2B, KIF3C, KIF4A, KIF4B, KIRREL1, KL, KLF12, KLF4, KLF5, KLF6, KLHDC7A, KLHL14, KLHL29, KLHL32, KLHL36, KLHL6,
KNDC1, KRTAP19-1, KY, LAMA2, LAMC2, LAMC3, LAMP5, LANCL2, LANCL3, LAPTM4B, LARGE1, LARS2, LBH, LCE1B, LCE1C, LCE1E, LCE1F, LCLAT1, LCORL, LDAH, LDLR, LDLRAD4, LEF1, LEMD2, LGI2,
LGSN, LHCGR, LHFPL3, LHFPL7, LHX8, LIMCH1, LINGO1, LINGO2, LIPC, LMNB1, LMNTD1, LMO2, LMO3, LMO7, LNPK, LPP, LRATD1, LRATD2, LRFN5, LRIG3, LRP12, LRP8, LRPAP1, LRRC30, LRRC43,
LRRC47, LRRC4C, LRRC55, LRRC56, LRRC7, LRRC74A, LRRFIP1, LRRN1, LRRN2, LRRN3, LRRN4, LRRTM3, LRRTM4, LRTM1, LSAMP, LSM14A, LSM6, LTB4R, LTBP1, LUZP2, LY9, LY96, LYPD1, LYRM4, LYZL4,
MAB21L4, MACF1, MACROD2, MAD2L1, MAF, MAGEA10, MAGEA11, MAGEA3, MAGEA4, MAGEA6, MAGEA8, MAGEA9, MAGEA9B, MAGEB16, MAGEB18, MAGI1, MAGI2, MAL2, MAN1C1, MANEA, MAP2, MAP2K6, MAP3K1, MAP3K4, MAP3K5,
MAP4K4, MAP9, MAPK10, MAPK4, MAPKAP1, MARCHF1, MARCHF11, MARCKS, MARK1, MAST4, MAT2B, MB21D2, MBD3, MBL2, MBNL1, MBNL2, MCTP1, MCTP2, MDFIC, MDGA1, MDH1, MED30, MEF2C, MEGF11, MEIOC,
MEIS1, MEIS2, MELTF, MEMO1, MESP1, MESP2, METTL15, METTL15P1, METTL4, MEX3D, MGAM, MGARP, MGAT4C, MGAT5, MGST1, MGST2, MIB2, MICAL2, MICALL1, MICALL2, MIIP, MIS18BP1, MITF, MKI67, MKKS,
MKNK2, MKRN1, MKRN4P, MLF1, MLLT10, MMADHC, MME, MMP16, MMRN1, MMUT, MN1, MOG, MPHOSPH6, MRAP2, MRGPRX2, MRGPRX3, MRO, MRPL15, MRPL44, MRPS18A, MRPS9, MSR1, MSX1, MTAP, MTARC2,
MTBP, MTHFD2L, MTHFR, MTMR11, MTNR1B, MTUS1, MTX2, MX1, MX2, MXI1, MYCN, MYLK3, MYMK, MYO15B, MYO1H, MYO3B, MYOM2, MYT1L, MZT1, N4BP2, NAALADL2, NAB1, NAF1, NALCN, NALF1,
NAP1L3, NARS2, NBAS, NCAM1, NCKAP5, NCOA4, NCOR2, NDFIP2, NDN, NDST3, NDST4, NDUFB5, NEDD1, NEDD4, NEDD9, NEFH, NEFL, NEGR1, NELFCD, NELL1, NELL2, NEO1, NEURL1B, NEUROD4, NEUROD6,
NFAM1, NFIA, NFIB, NFIX, NFKB1, NHLRC3, NHS, NHSL1, NHSL3, NINJ2, NIPA1, NIPSNAP2, NKAIN2, NKD1, NKX2-5, NLGN1, NLGN4X, NLGN4Y, NLRC3, NMBR, NMNAT2, NMUR2, NOCT, NOD1, NOG,
NOL4, NOVA1, NPSR1, NPTN, NPVF, NPY4R, NPY4R2, NR1D2, NR1H4, NR2E3, NR2F1, NR3C1, NR4A2, NR5A2, NRCAM, NRG1, NRG3, NRG4, NRN1, NRP1, NRP2, NRSN1, NRXN1, NRXN3, NSMAF,
NT5E, NTAN1, NTF3, NTM, NUBP1, NUDT7, NUMB, NUP133, NUP35, NUPR2, NXF1, NXPE2, NXPH1, NXPH2, NYAP2, NYX, OAF, OCSTAMP, ODAM, OLFM3, OLFM4, OLFML1, OPCML, OPRD1, OPRM1,
OPTC, OR10AG1, OR10J5, OR1C1, OR4C46, OR4D10, OR52A5, OR5AS1, OR5K4, OR6B1, OR6S1, OR6Y1, OSBPL3, OSBPL8, OSR1, OTOGL, OTOL1, OTX2, OVOL2, OXCT1, OXNAD1, OXR1, P2RY1, P3H2, P3H3,
PABPC4L, PABPN1, PACS1, PACSIN2, PADI4, PAK5, PALLD, PALMD, PAPPA2, PAPSS2, PAQR9, PARD3, PARD3B, PARL, PARN, PARP10, PARPBP, PARVA, PAWR, PAX2, PAXIP1, PBX1, PCBD1, PCDH10, PCDH15,
PCDH18, PCDH19, PCDH20, PCDH7, PCDH9, PCDHGB5, PCID2, PCLO, PCMTD1, PCNX2, PCSK2, PCSK5, PDE10A, PDE1A, PDE3B, PDE4B, PDE4D, PDE5A, PDE8A, PDE9A, PDGFRA, PDGFRL, PDHA1, PDHA2, PDHB,
PDZD2, PDZRN4, PEBP4, PEX5L, PFKP, PGAP1, PGAP4, PGD, PGRMC2, PHAF1, PHF14, PHF2, PHF21B, PHF3, PHKB, PHLDA1, PHLDB2, PHYKPL, PICALM, PID1, PIGT, PIK3C2G, PIK3C3, PIK3CD, PIK3IP1,
PIK3R1, PIK3R4, PJA1, PKDCC, PKHD1, PKN2, PLA1A, PLA2G4A, PLA2G4E, PLAG1, PLCB1, PLCB4, PLCE1, PLCL1, PLCXD3, PLD1, PLD5, PLEK2, PLEKHA5, PLEKHA6, PLEKHH2, PLET1, PLIN5, PLK4, PLN,
PLOD2, PLP1, PLSCR1, PLSCR4, PLXNA1, PLXNA2, PLXNA4, PLXNC1, PML, PNMT, PNOC, PNPLA1, POC1A, PODXL, POFUT3, POM121L12, POT1, POU2AF2, POU2F1, POU3F2, POU5F1, POU5F1B, PPA2, PPARGC1A, PPFIA2,
PPP1R12B, PPP1R14C, PPP1R1C, PPP1R7, PPP2R5C, PPP3CA, PPP3R2, PPP6R2, PRAG1, PRCD, PRDM1, PRDM12, PRDM5, PRDM7, PRDM9, PRELID2, PREX1, PRICKLE1, PRIM2, PRKAR1B, PRKCA, PRKCE, PRKCZ, PRKD1, PRMT6,
PROK2, PROZ, PRPF18, PRPS2, PRR16, PRR32, PRRC2C, PSD2, PSD3, PSIP1, PSMB1, PSMB5, PSMD7, PSTPIP1, PTAFR, PTBP2, PTCHD4, PTDSS1, PTGER4, PTGES, PTGR3, PTH2R, PTK2, PTP4A3, PTPA,
PTPN1, PTPN14, PTPN9, PTPRD, PTPRE, PTPRG, PTPRK, PTPRM, PTPRO, PTPRS, PTPRU, PTPRZ1, PTX3, PUM3, PYROXD1, QKI, QRFPR, RAB11FIP4, RAB12, RAB28, RAB38, RAB3B, RAB3C, RAB3IP, RAB44,
RAB4A, RAB7A, RAC2, RAD51AP2, RAG2, RALYL, RAMP1, RAP1GDS1, RAP2B, RAPGEF1, RAPGEF2, RAPGEF4, RAPGEF6, RAPSN, RARB, RASA3, RASAL1, RASGEF1B, RBBP8, RBFOX1, RBM19, RBM20, RBM22, RBM33, RBM38,
RBM43, RBM44, RBMS1, RBPJ, RCAN2, REEP3, REG3G, RELN, REPIN1, REPS2, RERE, RERG, RFC3, RFPL4B, RFX6, RGS13, RGS17, RGS18, RGS2, RGS3, RGS5, RGS7, RHBDD1, RHCG, RHOBTB3,
RHOD, RHOH, RIMBP2, RIMS1, RIMS2, RIOK2, RIOK3, RIPK2, RIPK4, RIPOR2, RND3, RNF123, RNF148, RNF150, RNF186, RNF217, ROBO1, ROBO2, ROPN1L, ROR1, RORB, RPE, RPEL1, RPH3A, RPL39L,
RPP25, RPRM, RPS3, RPS6KA2, RPS6KA3, RPS6KC1, RREB1, RSPH14, RSPO2, RSRC1, RSU1, RTN1, RTP4, RUFY4, RUNX1, RUNX1T1, RWDD3, RXRA, RXRG, SALL3, SASH1, SATB2, SAXO6, SBK2, SCARA5,
SCARB1, SCCPDH, SCEL, SCMH1, SCML4, SCN3A, SDC1, SDHAF1, SDHAF3, SDK1, SDK2, SEC14L1, SEC16B, SEL1L, SELL, SEMA3D, SEMA3E, SEMA5B, SEMA6A, SEMA6D, SENP7, SEPTIN3, SERINC5, SERP2, SERPINB7,
SERPINE2, SESTD1, SETBP1, SETMAR, SEZ6L, SGCZ, SGO1, SGSM1, SH2B2, SH2B3, SH2D4A, SH2D4B, SH3BGRL, SH3BGRL2, SH3BP5, SH3BP5L, SH3GL2, SH3PXD2A, SH3RF1, SH3RF2, SH3TC2, SHB, SHBG, SHISA4, SHISA6,
SHOX2, SHQ1, SHROOM4, SIK3, SIPA1L2, SIX5, SKI, SKOR1, SKOR2, SLC14A2, SLC15A2, SLC15A4, SLC16A5, SLC16A7, SLC17A6, SLC19A1, SLC19A2, SLC1A5, SLC20A1, SLC25A36, SLC25A46, SLC28A1, SLC30A8, SLC35B3, SLC35D3,
SLC35D4, SLC35F2, SLC35F3, SLC35F5, SLC35G2, SLC36A4, SLC39A10, SLC39A8, SLC44A1, SLC44A3, SLC4A5, SLC51A, SLC6A1, SLC6A15, SLC6A6, SLC7A1, SLC7A8, SLC8A1, SLC8A3, SLC9A8, SLC9D1, SLCO1A2, SLCO3A1, SLIT3, SLITRK1,
SLITRK6, SMAD1, SMAD3, SMAD6, SMARCA2, SMARCA4, SMARCAD1, SMARCB1, SMARCE1, SMC2, SMCO4, SMIM31, SMYD2, SMYD3, SNAI2, SNAPC3, SNN, SNX16, SNX18, SNX7, SORCS1, SORCS3, SOWAHB, SOWAHC, SOX1,
SOX11, SOX14, SOX17, SOX2, SOX3, SOX4, SOX9, SP3, SPACA9, SPAG16, SPART, SPATA16, SPATA18, SPATA19, SPATA31D1, SPATA6, SPATA9, SPDEF, SPDL1, SPHKAP, SPINK4, SPNS2, SPOCK1, SPOCK3, SPOPL,
SPRY1, SPRY2, SPRY4, SPTLC3, SRD5A2, SRFBP1, SRGAP1, SRI, SRPX, SRRM4, SSBP3, SSTR1, SSTR4, SSU72, ST3GAL1, ST3GAL4, ST6GAL1, ST6GAL2, ST6GALNAC3, ST6GALNAC5, ST8SIA1, ST8SIA4, STAB2, STAC, STARD3,
STARD8, STC1, STC2, STEAP1, STEAP1B, STEAP3, STIM2, STK10, STK26, STK32B, STK39, STMN4, STN1, STPG3, STRAP, STRIT1, STX6, STXBP5L, SUCLG1, SUCLG2, SUCO, SULF1, SULF2, SUN1, SYBU,
SYNE3, SYNGAP1, SYNPO, SYT10, SYT4, SYT6, SYTL1, SYTL5, TACR3, TAF1, TAF1L, TAF9B, TAFA2, TAFA3, TAFA4, TAS2R42, TBC1D10C, TBC1D16, TBC1D2, TBC1D32, TBC1D4, TBC1D5, TBCD, TBCEL, TBL1XR1,
TBX18, TBX2, TBX3, TBX4, TCERG1L, TCF4, TCF7, TCF7L2, TCN2, TDRD3, TDRD7, TEAD3, TENM2, TENM3, TENM4, TENT5A, TENT5D, TESC, TET3, TEX10, TEX29, TEX47, TFAP2B, TFAP2C, TFEC,
TFG, TFR2, TGFA, TGFBR2, TGOLN2, THBS2, THSD7A, THSD7B, THY1, TIAL1, TIAM2, TIGD2, TIGIT, TIMD4, TIMP3, TINAG, TIPARP, TLE3, TLE4, TLR4, TMC1, TMED3, TMEFF2, TMEM100, TMEM117,
TMEM131L, TMEM132B, TMEM132D, TMEM14A, TMEM14B, TMEM14C, TMEM14DP, TMEM14EP, TMEM154, TMEM158, TMEM17, TMEM170B, TMEM174, TMEM182, TMEM190, TMEM222, TMEM232, TMEM260, TMEM44, TMEM72, TMIE, TMPRSS11B, TMPRSS11F, TMPRSS6, TMPRSS7,
TMTC2, TMTC3, TMX3, TMX4, TNFAIP3, TNFRSF11B, TNFSF13B, TNFSF9, TNIP3, TNP1, TNR, TNRC18, TNS1, TNS2, TNS3, TNS4, TOGARAM1, TOGARAM2, TOM1L1, TOP1, TOP2B, TOR1AIP2, TOX, TPD52L1, TPH2,
TPK1, TPM2, TPO, TPST2, TRABD2B, TRAM2, TRAPPC10, TRAPPC12, TRAPPC3L, TRAPPC9, TRAT1, TRDN, TREM2, TRIB1, TRIB2, TRIM15, TRIM29, TRIM32, TRIM42, TRIM43, TRIM43B, TRIM49, TRIM49B, TRIM49C, TRIM49D1,
TRIM49D2, TRIM51, TRIM51G, TRIM64, TRIM64B, TRIM64C, TRIM77, TRPA1, TRPC7, TRPM3, TRPS1, TSEN15, TSHZ2, TSLIG3A, TSPAN5, TSPAN8, TSPOAP1, TSPYL1, TSPYL6, TSSK4, TTC14, TTC29, TTF2, TTN, TUSC1,
TWIST1, TXLNB, TXN2, TXNDC2, TXNL1, TXNRD1, TYR, TYRP1, UACA, UBA1, UBE2E2, UBE2H, UBE2V2, UBIAD1, UBR4, UBXN2B, UGT1A10, UGT1A7, UGT1A8, UGT1A9, UGT2A3, UGT8, UIMC1, UNC5B, UNC5D,
UNC79, UPP2, UQCC2, UQCRFS1, UQCRFS1P1, USP12, USP13, USP15, UST, UTP18, VANGL2, VAV3, VCAN, VCL, VEGFA, VEGFC, VGLL2, VIM, VIPR2, VRK1, VRK2, VWA3A, VWC2, WASL, WDR11,
WDR4, WDR72, WDR75, WFIKKN1, WSB1, WWP1, XDH, XIAP, XIRP2, XPNPEP1, XRCC4, XXYLT1, XYLT1, YAE1, YPEL2, YTHDC2, YTHDF3, YWHAB, YWHAQ, ZAN, ZBBX, ZBTB34, ZBTB38, ZBTB7C, ZC3H11A,
ZC3H11B, ZCWPW2, ZDHHC11, ZDHHC11B, ZDHHC6, ZEB2, ZFAND3, ZFAT, ZFC3H1, ZFP1, ZFP36L1, ZFP42, ZFPM2, ZHX2, ZIC2, ZIC3, ZMAT3, ZMAT4, ZNF121, ZNF174, ZNF267, ZNF277, ZNF280D, ZNF281, ZNF362,
ZNF385B, ZNF385C, ZNF407, ZNF462, ZNF516, ZNF608, ZNF691, ZNF703, ZNF804A, ZNHIT6, ZSCAN18, ZSCAN20, ZSWIM2

Set: PMC8202205-NIHMS1706275-supplement-Table S1.xlsx-Mesend D2 GATA6-dependent-ENSEMBL GATA6
Study: PMC8202205
